Organism: Caenorhabditis elegans
Source: WormEnrichr library Coexpression Predicted GO Biological Process 2018
Set type: genes predicted for the term from their co-expression with genes already linked to it

Genes (200):
aat-5, abts-3, ace-1, ace-2, acr-8, acy-1, acy-3, aex-3, apa-2, atgp-1, avr-14, B0198.3, bar-1, blmp-1, bug-1, C24A8.6, camt-1, cca-1, ccb-1, cccp-1, cdk-14, cdka-1, ceh-18, cfi-1, che-12,
che-3, ckr-2, clip-1, cpna-5, cst-2, daf-12, daf-5, deb-1, dep-1, dgk-1, dlk-1, dop-5, dre-1, dyc-1, dyn-1, dys-1, eff-1, egl-10, egl-13, egl-15, egl-19, egl-2, egl-44, egl-8, eps-8,
exc-5, exc-7, F10E7.9, F21D12.3, F43B10.1, feh-1, frm-3, fut-8, gap-1, gar-2, gar-3, gbb-1, gbb-2, gid-2, gon-1, gpa-7, gpcp-1, grh-1, grk-2, hda-4, hif-1, hlb-1, hlh-30, ida-1, ist-1,
jac-1, jnk-1, jph-1, K09E9.4, kcc-2, kin-1, kin-2, kin-20, kin-29, kin-36, klc-2, klu-1, lad-2, lat-2, let-756, lgc-39, lgc-50, lin-14, lin-18, lin-2, lin-59, madd-2, madd-4, madf-9, mapk-15,
marc-5, mca-2, mec-1, mef-2, mgl-2, mlk-1, mrp-1, nca-2, ncr-1, ncx-4, nep-2, nhl-1, nlg-1, nlp-14, olrn-1, pat-12, pat-2, pde-1, pde-3, pde-4, pde-6, pdfr-1, plc-1, plx-2, pry-1,
ptl-1, ptp-3, qui-1, rbc-1, rbf-1, rei-2, rig-6, rpm-1, rrc-1, sad-1, saeg-1, sem-4, set-30, shn-1, slo-1, slo-2, slt-1, sma-9, snf-11, sng-1, soc-2, sol-1, stn-1, sup-12, sup-37,
svh-5, syd-1, syg-1, tag-180, tag-343, tax-6, tbc-16, tmc-1, tom-1, tpa-1, trk-1, trp-2, tub-2, twk-17, twk-39, twk-8, uig-1, unc-10, unc-103, unc-104, unc-105, unc-13, unc-14, unc-18, unc-2,
unc-31, unc-36, unc-41, unc-43, unc-44, unc-49, unc-53, unc-58, unc-64, unc-68, unc-7, unc-70, unc-73, unc-77, unc-79, unc-80, unc-82, unc-83, unc-9, unc-96, vab-19, zag-1, ZC190.4, zfh-2, zoo-1

Gene list: neurotransmitter-gated ion channel clustering (GO:0072578)
